# chondroblast differentiation

Organism: Mus musculus
Source: miEAA, miRPathDB GO Biological process mature

microRNAs (6):
- mmu-miR-148a-3p
- mmu-miR-148b-3p
- mmu-miR-1960
- mmu-miR-125b-2-3p
- mmu-miR-152-3p
- mmu-miR-201-5p
